Organism: Mus musculus
Source: Enrichr library Azimuth 2023
Set type: marker genes of a cell type
Resource: https://azimuth.hubmapconsortium.org/

Genes (9):
Rgs6, Cdh9, Sst, Npas3, Nxph1, Elmo1, Myh8, Galntl6, Grin3a

Gene list: Mouse Motor Cortex-cluster-Sst+ Myh8+ GABAergic Neuron 3
